GO term: cellular response to xenobiotic stimulus
Species: Canis lupus familiaris
Database: Gene Ontology annotations
Description: Any process that results in a change in state or activity of a cell (in terms of movement, secretion, enzyme production, gene expression, etc.) as a result of a stimulus from a xenobiotic, a compound foreign to the organism exposed to it. It may be synthesized by another organism (like ampicilin) or it can be a synthetic chemical.
Identifier: GO:0071466
Parent terms: is a response to xenobiotic stimulus; is a cellular response to chemical stimulus
Child terms with annotated genes: xenobiotic metabolic process (49)
Aspect: biological process
Evidence codes: IEA electronic annotation; ISS sequence or structural similarity

Genes annotated directly (1):
- HTR1B (5-hydroxytryptamine receptor 1B): involved in, ISS

Genes annotated directly: involved in, IEA (12):
- ANKRD1 (ankyrin repeat domain 1)
- CERS1 (ceramide synthase 1)
- CRHBP (corticotropin releasing hormone binding protein)
- GAS6 (growth arrest specific 6)
- GPLD1 (glycosylphosphatidylinositol specific phospholipase D1)
- KCNE2 (potassium voltage-gated channel subfamily E regulatory subunit 2)
- KCNH2 (potassium voltage-gated channel subfamily H member 2)
- KCNQ1 (potassium voltage-gated channel subfamily Q member 1)
- NKX3-1 (NK3 homeobox 1)
- PPM1E (protein phosphatase, Mg2+/Mn2+ dependent 1E)
- RBM22 (RNA binding motif protein 22)
- WNK4 (WNK lysine deficient protein kinase 4)

Further genes annotated to more specific terms (49):
CYP2U1 CYP26B1 LOC610105 GSTO2 CYP2W1 CYP2D15 CYP26A1 CYP2A7 AHR CYP4B1 A0A8I3MNN2 CYP2A13 CYP2C41 LOC100688697 ACAA1 LOC610304 A0A8I3P4K2 CYP2S1 ABCB11 CYP1A2 CYP2E1 CYP2D6 PRKCE SULT1B1 SULT1C3
VKORC1 AHRR GUK1 LOC119865014 CYP2F1 CYP21A2 CYP2J2 GSTA4 SULT1C4 AADAC LOC476453 LOC484492 LOC474938 CYP46A1 CYP1A1 A0A8I3NZF8 CYP2C18 CYP2B6 FMO4 TPMT LOC481841 FMO2 BPHL NUDT15
